# regulation of tissue remodeling (GO:0034103)

Organism: Mus musculus
Source: miEAA, GO Annotations indirect mature

microRNAs (20):
mmu-miR-1a-3p mmu-miR-466q mmu-miR-7214-5p mmu-miR-467f mmu-miR-882 mmu-miR-3572-3p mmu-miR-138-5p mmu-miR-329-5p mmu-miR-363-3p mmu-miR-714 mmu-miR-1903 mmu-miR-185-5p mmu-miR-3105-5p mmu-miR-3473a mmu-miR-684 mmu-miR-466f-3p mmu-miR-7234-5p mmu-miR-7013-3p mmu-miR-741-3p mmu-miR-669c-3p
